# RERFLCAD2

Organism: Homo sapiens
Source: Harmonizome dataset CCLE Cell Line Gene CNV Profiles
Set type: cell line
Association: gene-cell line associations by copy number variation of gene across cell lines
Measurement: copy number variation by microarray

cell line derived from lung (Cancer Cell Line Encyclopedia)

High copy number (640):
DPY19L2, MARCHF9, RXYLT1, SRGAP1, CDK4, KDM4D, CWC15, SRSF8, KDM4E, FAM76B, CEP57, MTMR2, AMOTL1, VSTM5, FUT4, HEPHL1, C11orf97, PIWIL4, IZUMO1R, GPR83, PANX1, SESN3, BEND3, ENDOD1, MIR1260B,
JRKL, CCDC82, JRKL-AS1, MIR509-3, MIR510, MIR509-1, MIR509-2, MIR514B, MIR508, MIR506, MIR507, MIR514A1, PRCP, FAM181B, CCDC90B, PCF11, ANKRD42, SNORA70E, RAB30-DT, DDIAS, KCNIP4, MRE11, ANKRD49, DOCK1, ATP2B3,
DUSP9, CCNQ, HBS1L, LVRN, RAB30, MAML2, MIR194-2, MIR192, L1CAM, ABCD1, BCAP31, PNCK, SLC6A8, SRPK3, PLXNB3, PDZD4, IDH3G, SSR4, TMLHE, CDC42BPG, OR8U1, OR8U3, MECP2, IRAK1, MIR718,
RENBP, NAA10, HCFC1, MIR3202-2, MIR3202-1, TMEM187, DLG2, EHD1, PPP2R5B, GPHA2, OR4C46, RPL10, SNORA70, TAFAZZIN, DNASE1L1, SLC10A3, G6PD, FAM3A, IKBKG, CTAG2, SMIM9, F8, ATP6AP1, FAM50A, GDI1,
PLXNA3, LAGE3, UBL4A, ATG2A, OR4A5, AVPR2, MIR514A3, MIR514A2, TKTL1, ARHGAP4, TEX28, OPN1MW2, OPN1MW, OPN1LW, OR4A15, ANKRD62P1-PARP4P3, ARHGEF25, SLC26A10P, B4GALNT1, DTX3, SLC22A20P, SPDYC, CAPN1, CATSPERH, VPS51,
CDCA5, ZFPL1, ZNHIT2, SYVN1, FAU, TM7SF2, MRPL49, BATF2, ARL2, SNX15, SAC3D1, ARL2-SNX15, NAALADL1, MAJIN, SNORA36A, MIR664B, DKC1, GAB3, SNORA56, MPP1, OR5T3, CTDSP2, MIR26A2, OR4C15, OR4C16,
AASDHPPT, KBTBD3, GET4, ADAP1, SUN1, PRKAR1B, DNAAF5, OR4A16, TRIM51HP, TRIM48, MIR4300, CYP27B1, METTL1, EEF1AKMT3, TSFM, AVIL, OR8U8, MSANTD4, DDI1, AGAP2, TSPAN31, OS9, AGAP2-AS1, PCNX3, RELA,
SIPA1, MIR4690, MIR4489, ZNRD2, ZNRD2-DT, FAM89B, OR5L2, OR5D18, OR5L1, OR5D14, OR5D13, CASP4, CYP2W1, COX19, CARD18, GRIA4, MAP3K11, EHBP1L1, KCNK7, CASP1, CARD16, ADAMTS3, DPF2, TIGD3, SLC25A45,
MIR4693, POLA2, FRMD8, NEAT1, CASP12, LOC729737, MIR612, OR5T2, OR5J2, LTBP3, SCYL1, MALAT1, OVOL1, SNX32, SDK1, KAT5, RNASEH2C, FOSL1, FIBP, CCDC85B, EFEMP2, CTSW, MUS81, CFL1, CST6,
CATSPER1, EIF1AD, BANF1, CASP5, CARD17P, MTM1, CDC42EP2, OR5D16, DRAP1, C11orf68, PDGFD, GUCY1A2, AP5B1, EYS, SART1, MIR139, PDE2A, MTMR1, OR5AS1, FLNA, EMD, TSGA10IP, OR8H3, OR8K5, OR8J3,
OR5F1, OR7E5P, TRIM51, GAL3ST3, SF3B2, ARAP1, MIR708, MIR5579, HMGB3, CD99L2, OR10AG1, OR5I1, OR5W2, OR8I2, OR8H2, CD248, ATG16L2, MIR4692, STARD10, SLC29A2, BRMS1, B3GNT1, RIN1, LOC643733, MIR890,
MIR891B, MIR888, MIR892A, MIR891A, MIR892B, SLITRK2, MIR4330, RAB1B, KLC2, LIPT2, COA4, MRPL48, PAAF1, PLEKHB1, KCNE3, ANGPTL5, MMP13, MIR105-1, MIR105-2, MIR767, MAGEA5P, GABRE, MAGEA4, MIR452, CNGA2,
FATE1, PRRG3, GPR50, VMA21, MIR4696, POLD3, TMEM151A, PACS1, YIF1A, CNIH2, PHOX2A, INPPL1, FOLR3, FOLR2, FOLR1, MMP10, MMP12, WTAPP1, MMP3, MMP1, DNAJB13, MRPL11, NPAS4, BRCC3, MTCP1,
CMC4, FUNDC2, RAB39B, CLIC2, PNMA3, PNMA5, CSAG1, MAGEA6, MAGEA12, MAGEA3, RELT, P2RY6, P2RY2, RAB6A, PPME1, LAMTOR1, ANAPC15, MTNR1B, RNF169, XRRA1, BGN, LOC100533997, MAGEA10, PASD1, CHRDL2,
DCUN1D5, CLPB, DYNC2H1, UCP2, ZDHHC24, CTSF, CCDC87, ACTN3, MMP8, NEU3, TPBGL, BBS1, NSDHL, CETN2, GABRQ, FAM168A, PGM2L1, LRTOMT, MIR3165, UCP3, CEP126, SPCS2, FAT3, RBM4B, MMP27,
SMCO4, SPTBN2, OR8J1, OR8K1, ZFP92, ARHGEF17, OR2AT4, C2CD3, SLC36A4, TENM4, PELI3, MIR326, ARRB1, HAUS7, GABRA3, MED17, EMSY, IL18BP, RNF121, NUMA1, DPP3, ARHGAP42, LOC283214, RBM14-RBM4, RBM4,
CCS, RBM14, CEP295, SNORA25, SNORA18, SNORA32, BKGD, MIR1304, TAF1D, SNORA1, SNORD6, SCARNA9, SNORD5, SNORA40, SNORA8, BIRC2, LRRC32, DEUP1, BIRC3, LOC220729, TMEM123, ZNF185, OR8H1, OR8K3, VBP1,
ZNF275, MAGEA1, SLCO2B1, LRFN4, RCE1, LOC100129216, OR5T1, TOP6BL, WNT11, MMP7, NARS2, MPEG1, DTX4, FAM111A, ETV1, FAM111B, TREX2, MAP6, MOGAT2, SERPINH1, CFAP300, FCHSD2, THAP12, OR6Q1, OR5M10,
B3GNT6, OMP, CAPN5, TRPC6, GDPD4, MYO7A, MIR3920, DEFB108B, SYT12, P4HA3, YAP1, MMP20, OR5M11, GLYATL1, KLHL35, SNORD15A, SNORD15B, RPS3, TSKU, GDPD5, OR9Q2, LOC100133315, FAM86C1P, OR9I1, GUCY2EP,
PSMG3-AS1, TFAMP1, PSMG3, BTBD18, SELENOH, OR9Q1, C11orf86, UVRAG, P2RX3, SLC43A1, RTN4RL2, PRG2, OR5B17, OR5M1, OR5M8, APLNR, OR5B3, OR5B2, OR5B12, OR5B21, OR10W1, OR1S1, OR1S2, OR10Q1, FAM86FP,
FAM90A1, TIMM10, GLYATL2, MICALL2, GLYAT, CLNS1A, AQP11, CNTF, ZFP91, ZFP91-CNTF, DGAT2, INTS1, CNOT12, SSRP1, MAFK, TMEM184A, ACER3, MRM2, NUDT1, CARD11, SNX8, PAK1, RHOD, PC, PRG3,
UBE2L6, SMTNL1, MED19, SLC43A3, TMX2, ZDHHC5, OR5AR1, OR5AP2, OR9G1, OR9G9, ELFN1, USP35, CNTN5, AAMDC, LRRC55, MIR4655, LPXN, CTNND1, EIF3B, CLP1, SERPING1, CHST12, RSF1, OR5M3, OR5M9,
C11orf87, OR9G4, ZFAND2A, PGR, UNCX, BRAT1, POGLUT3, AMZ1, TTYH3, DDX10, ACAT1, LOC643923, THRSP, ALG8, NDUFC2, NDUFC2-KCTD14, KCTD14, KCTD21, CUL5, MIR130A, YPEL4, ELMOD1, MIR4648, LFNG, MAD1L1,
FAM86C2P, GAB2, ATM, INTS4, TMX2-CTNND1, NPAT, OR5AK2, ALKBH8, SLN, MIR2114, EXPH5, OR5AK4P, IQCE, UNC93B1, RAB39A, CHLSN, SSH3, ANKRD13D, GRK2, COMMD10, GNA12, NUDT8, C11orf65, NDUFS8, MIR4691,
ALDH3B1, TCIRG1, POLD4, KDM2A, AP5Z1, MIR4656, KRTAP5-8, KRTAP5-7, FOXK1, TBC1D10C, PPP1CA, CARNS1, ALDH3B2, TBX10, ACY3, EOLA2-DT, ADAM5, AMD1, CLCF1, LOC100130987, KMT5B, KRTAP5-11, KRTAP5-10, KRTAP5-9, RNF216P1,
RADIL, PAPOLB, NADSYN1, RBAKDN, RBAK-RBAKDN, RBAK, RAD9A, CORO1B, GPR152, PTPRCAP, RPS6KB2, MMD2, CHKA, SNX3, DHCR7

Low copy number (452):
TSPYL6, GLB1L3, MARS1, MYO1A, NXPH4, LINC01465, HCG22, MIRLET7I, STAT6, R3HDM2, INHBC, INHBE, MIR1228, NEMP1, MON2, MIR223, NAB2, MBD6, SHMT2, LRP1, ARHGAP9, AVPR1A, DDIT3, PIP4K2C, STAC3,
COXFA4L2, DCTN2, TAOK3, KICS2, USP15, MINDY2, EGR1, LOC100506844, ATP23, LRIG3, C12orf56, KIF5A, ACYP2, FRMD4B, PPM1H, TXNDC5, RTN1, SLC25A37, SLC16A7, KDM4B, NRG2, NUCB1, DUBR, ALKBH4, MIR4467,
MIR5090, POLR2J, LRWD1, TACR3, GLI1, STAB2, RASAL1, NOL10, CUX1, SYT16, TTC17, ARNT2, ADTRP, VSIG4, TCAF1, LOC154761, PRSS3P2, TAFA2, TYR, XRCC6P5, C1QB, P2RX2, MYO19, KIR2DL3, DGAT2L6,
PHKA1, NAP1L2, PABPC1L2A, PABPC1L2B, NAP1L6P, FAM226A, FAM226B, VRK3, KRT85, IGSF9B, XIST, CDX4, MAP2K4P1, CHIC1, TSIX, NSG1, REEP1, MIR421, ZCCHC13, MIR374B, MIR374A, MIR374C, MIR545, FTX, ATP6V0E2,
PPT2, PPT2-EGFL8, LOC100507547, PRRT1, RNF5, EGFL8, PBX2, AGER, GPSM3, AGPAT1, LAS1L, FRMD8P1, PBDC1, RLIM, UPRT, MAGT1, PGAM4, CYSLTR1, TAF9B, COX7B, PGK1, MIR605, SLC16A2, JPX, POLR2J2,
UPK3BL1, SPATA31A1, POLR2J3, MICU3, YIPF6, ATP6V0E2-AS1, ZNF862, SPDYE2, SPDYE2B, RASA4, ZC3H12B, MAGEE1, MIR384, MAGEE2, TTC3P1, FGF16, BLOC1S5-TXNDC5, ATP7A, EFNB1, OR51B5, NOTCH4, LINC00891, LOC100132741, RPS4X, CITED1,
NEXMIF, TGIF2LX, TENT5D, KIR3DL3, OGT, TAF1, INGX, RTL3, PJA1, NALF2, MIR4328, P2RY10, TACR1, STARD8, NOMO2, CPXCR1, MAMLD1, UBE2DNL, ERCC6L, PIN4, ZDHHC15, MIR548M, SH3BGRL, IGBP1, ITGB1BP2,
ZMYM3, GJB1, NONO, CXCR3, GCNA, ALG14, LPAR4, PXMP2, AR, SLC25A5, ZCCHC12, PGRMC1, LONRF3, SLC25A5-AS1, TMEM255A, RHOXF1, ZBTB33, IL13RA1, RNF113A, NKAP, NKAPP1, UPF3B, SOWAHD, RPL39, SNORA69,
RPS26P11, ZNF711, SATL1, POF1B, HDAC8, FLJ44635, ABCB7, BRWD3, POU3F4, KALRN, MIR676, SLC7A3, GDPD2, PDZD11, ARR3, DLG3, RAB41, KIF4A, FOXO4, CXorf65, SNX12, IL2RG, BNC2, GPR174, EDA2R,
MIR766, ATP1B4, NDUFA1, UBE2A, LAMP2, STEEP1, ATRX, HMGN5, AWAT2, GABRA4, AWAT1, TEX11, P2RY4, MED12, NLGN3, THOC2, ITM2A, CTAGE15, NAP1L3, CUL4B, GLUD2, CT47B1, CT47A8, CT47A9, CT47A2,
CT47A4, CT47A7, CT47A1, CT47A5, CT47A6, CT47A12, CT47A11, CT47A3, CT47A10, AKAP14, SEPTIN6, NKRF, CYLC1, OTUD6A, FAT1, SH2D1A, KIR2DL1, KCNH1, FAM133A, HEPH, MCTS1, C1GALT1C1, KIAA1210, DOCK11, KLHL4,
ABCC6P1, APOOL, RTL5, HDX, PABPC5, EPHA1-AS1, SLC25A43, CARMIL1, TCAF2, LOC643486, XIAP, NDE1, MYH11, CHM, TBX22, LOC100129520, ROBO1, NCK2, MSN, UNC13C, HPSE2, HRK, CELA3A, POLE, MIR4472-2,
MECOM, CWF19L2, OPHN1, LINC00173, MAP1LC3B2, GALNT15, SPRING1, TBX3, MMP19, PXN-AS1, PXN, SIRT4, PLA2G1B, MIR620, BICDL1, TBX5-AS1, TBX5, RNFT2, DNAJC14, TMEM198B, ORMDL2, SARNP, GDF11, CD63, RDH5,
MIR1178, PRKAB1, BLOC1S1-RDH5, BLOC1S1, ITGA7, TMT1B, RPLP0, RAB35, MSI1, FBXW8, TTC7B, PRKCH, HNF1A-AS1, HNF1A, MIR4498, OR6C65, OR6C75, OR6C2, OR6C76, OR2AP1, OR6C70, OR6C68, OR6C4, TRIAP1, COX6A1,
SRSF9, GATC, DYNLL1, NRAV, MIR196A2, HOXC12, HOTAIR, HOXC13-AS, HOXC10, HOXC13, HOXC11, CALCOCO1, SUDS3, ACADS, UNC119B, MLEC, MIR4700, RPS6KA6, CAMKK2, OASL, HSPB8, YAF2, OR6C3, OR9K2, POP5,
RNF10, ATF7, LOC100652999, NPFF, TARBP2, PRR13, AMHR2, MAP3K12, HOXC6, HOXC8, HOXC9, LINC02381, LOC100240734, NFE2, HNRNPA1, MIR3198-2, CBX5, COPZ1, MIR148B, CFAP73, SLC8B1, DRC10, DDX54, RITA1, TPCN1,
MED13L, CABP1, EDA, P2RX4, TMEM233, STAG2, SP7, SDSL, SDS, SLC61A1, ZCRB1, NALF1, PIGZ, GPR84, ZNF385A, ITGA5, GTSF1, PLBD2, COQ5, ATP5MC2, PCBP2, LOC100240735, SMUG1, HOXC5, MIR615,
HOXC4, FLJ12825, SP1, OR6C74, OR6C6, OR10A7, TCTN2, SPPL3, LINC00938, ANAPC5, PFDN5, AAAS, MYG1, P2RX7, ITGB7, CSAD, ZNF740, RARG, IGFBP6, ESPL1, MIR3914-2, MIR3914-1, HSPB7, ALG10B, C12orf43,
CCDC60, LINC00934
